# Aneurysm of sinus of Valsalva

Organism: Homo sapiens
Source: Enrichr library Rare Diseases GeneRIF ARCHS4 Predictions
Set type: genes associated with a disease
Resource: https://www.ncbi.nlm.nih.gov/gene/about-generif

Genes (199):
CYTH3, TAGLN, LRRC32, FSTL1, SVEP1, EFEMP1, MYH9, ITGA7, TNS2, PPP1R3C, LTBP2, CREB3L1, ANO6, SYDE1, CYBRD1, ISLR, COL16A1, EPAS1, COL3A1, AC013461.1, ALDH1L2, COL1A2, DES, IGFBP7, CLIC4,
RRAS, LAMA4, GPX8, LAMB2, IGFBP4, ZNF469, HEG1, HSPB6, CAV1, ELN, MYO1C, LIMS2, FERMT2, LGALS1, DAB2, COPZ2, COL5A1, HSPB2, MYL9, ACTN1, KIF13A, POSTN, FYCO1, FZD4, TIMP2,
GAS6, ABI3BP, SMTN, JCAD, COL6A2, FN1, SYNPO, FILIP1L, AFAP1, TLN1, FBLN2, OSMR, EMILIN1, LOXL2, MYOF, CAVIN1, EXT1, SLC12A4, SSC5D, C1S, HSPB2-C11orf52, LAMA2, LOX, PCOLCE, NID2,
CEMIP, H6PD, PRRX1, FBN1, TMTC1, LTBP1, CLMP, ADAMTS12, GSN, MAP4, ARHGEF17, CFL2, NFE2L1, COL15A1, ZBTB47, MMP2, COL6A3, SASH1, FKBP10, LAMB1, TNS1, CRIM1, KIRREL1, MFAP5, NEK7,
LIMA1, RHOQ, IGFBP6, PALM2AKAP2, MICAL2, ANGPTL2, COL8A1, HDLBP, FNDC3B, FAM114A1, CCN2, COL5A2, MXRA8, DPT, SETD7, NID1, PARVA, C1R, ADAMTSL1, MYLK, LOXL1, ZCCHC24, SH3PXD2A, PXDC1, PALLD,
DDR2, ADAM33, MRC2, CKAP4, SVIL, CCDC80, VASN, ITGBL1, PXDN, LMCD1, ADGRA2, NTN4, TUBB6, PAMR1, COL1A1, JPH2, RECK, PDLIM7, ADAMTS2, SYNM, SERPINH1, ECM2, MXRA7, TNXB, EVC,
TPM2, GNG12, C1orf198, CALU, THBS1, MSRB3, CDH11, SLIT3, COL4A2, PDGFRB, BMP1, LMO7, SSPN, NDST1, HTRA1, FRMD6, LAMC1, CDH13, PODN, LRP1, CD248, TPM4, TEAD1, KIF1C, TBC1D2B,
OPTN, SPARC, COL6A1, ITGA11, EFEMP2, COL12A1, EHD2, RCN3, SNX33, TRAM2, FBLN5, CD151, ITGB1, PTPRM, VEGFC, MRGPRF, FKBP9, RPS6KA2, IL6ST, KANK2, ATP2B4, CALD1, CTHRC1, IRAG1
